HSD17B13
Homo sapiens, miEAA, miRTarBase mature

microRNAs (17):
hsa-miR-6851-5p, hsa-miR-3689d, hsa-miR-6874-5p, hsa-miR-4633-3p, hsa-miR-1827, hsa-miR-940, hsa-miR-4722-5p, hsa-miR-4327, hsa-miR-6880-5p, hsa-miR-1247-3p, hsa-miR-6500-5p, hsa-miR-6808-5p, hsa-miR-6893-5p, hsa-miR-4768-3p, hsa-miR-6799-5p, hsa-miR-6134, hsa-miR-4649-3p
